amyotrophic lateral sclerosis type 9
Drosophila melanogaster, Alliance of Genome Resources disease annotations

An amyotrophic lateral sclerosis that has material basis in mutation in the ANG gene on chromosome 14.

Identifier: DOID:0060200
Synonyms: ALS9; amyotrophic lateral sclerosis 9
Parent terms: is a amyotrophic lateral sclerosis
Evidence codes: IEA electronic annotation

Associated genes (2):
- cocoon (cocoon): implicated via orthology, IEA based on TARDBP (Hsa)
- TBPH (TAR DNA-binding protein-43 homolog): implicated via orthology, IEA based on TARDBP (Hsa)
